RNA polymerase III preinitiation complex assembly
Homo sapiens, Gene Ontology annotations

The formation of a large multiprotein-DNA complex that self-assembles on a tRNA gene through the sequential recruitment of the general initiation factors that compose the preinitiation complex (PIC), (which includes BDP1, BRF1, TBP, TFIIIC in human). The PIC engages RNA polymerase III on its DNA template strand and sparks polymerization of the first few RNA nucleotides.

Identifier: GO:0070898
Synonyms: RNA polymerase III transcription PIC biosynthesis; RNA polymerase III transcription PIC formation; RNA polymerase III transcriptional preinitiation complex assembly; RNA polymerase III transcriptional preinitiation complex formation
Parent terms: is a transcription preinitiation complex assembly; part of transcription initiation at RNA polymerase III promoter
Aspect: biological process
Evidence codes: IBA biological aspect of ancestor

Genes annotated directly (1):
- BDP1 (BDP1 general transcription factor IIIB subunit): involved in, IBA
